# Episodic flaccid weakness

Organism: Homo sapiens
Source: Human Phenotype Ontology gene annotations

Recurrent episodes of muscle flaccidity, a type of paralysis in which a muscle becomes soft and yields to passive stretching.

Genes with this phenotype in their diseases (7):
- CACNA1S (calcium voltage-gated channel subunit alpha1 S): Hypokalemic periodic paralysis (ORPHA:681, very frequent); Thyrotoxic periodic paralysis (ORPHA:79102, very frequent); hypokalemic periodic paralysis, type 1 (OMIM:170400, 1/1)
- GABRA3 (gamma-aminobutyric acid type A receptor subunit alpha3): Thyrotoxic periodic paralysis (ORPHA:79102, very frequent)
- KCNE3 (potassium voltage-gated channel subfamily E regulatory subunit 3): Hypokalemic periodic paralysis (ORPHA:681, very frequent)
- KCNJ18 (potassium inwardly rectifying channel subfamily J member 18): Thyrotoxic periodic paralysis (ORPHA:79102, very frequent)
- KCNJ2 (potassium inwardly rectifying channel subfamily J member 2): Andersen-Tawil syndrome (ORPHA:37553, very frequent)
- KCNJ5 (potassium inwardly rectifying channel subfamily J member 5): Andersen-Tawil syndrome (ORPHA:37553, very frequent)
- SCN4A (sodium voltage-gated channel alpha subunit 4): hypokalemic periodic paralysis, type 2 (OMIM:613345, 2/2); Hyperkalemic periodic paralysis (ORPHA:682, very frequent); Hypokalemic periodic paralysis (ORPHA:681, very frequent); 2 more

Identifier: HP:0003752
Parent terms: is a Muscle flaccidity
